positive regulation of Wnt signaling pathway (GO:0030177)
Mus musculus, miEAA, GO Annotations indirect mature

microRNAs (116):
mmu-miR-128-3p mmu-miR-409-3p mmu-miR-758-3p mmu-miR-1912-3p mmu-miR-26a-5p mmu-miR-1198-5p mmu-miR-181b-5p mmu-miR-1941-3p mmu-miR-466f-3p mmu-miR-185-5p mmu-miR-26b-5p mmu-miR-543-3p mmu-miR-466e-5p mmu-miR-215-5p mmu-miR-200b-3p mmu-miR-297c-5p mmu-miR-340-5p mmu-miR-292a-5p mmu-miR-1943-5p mmu-miR-3473a mmu-miR-466i-3p mmu-miR-136-5p mmu-miR-214-3p mmu-miR-124-3p mmu-miR-5127
mmu-miR-27a-3p mmu-miR-362-5p mmu-miR-761 mmu-miR-183-5p mmu-miR-541-5p mmu-miR-669h-3p mmu-miR-1970 mmu-miR-466i-5p mmu-miR-149-5p mmu-miR-3076-5p mmu-miR-682 mmu-miR-369-3p mmu-miR-669b-5p mmu-miR-5123 mmu-miR-873a-5p mmu-miR-27b-3p mmu-miR-494-3p mmu-miR-7b-5p mmu-miR-9-5p mmu-miR-3473c mmu-let-7b-5p mmu-miR-210-3p mmu-miR-181a-5p mmu-miR-338-3p mmu-miR-297a-5p
mmu-miR-181d-5p mmu-miR-692 mmu-miR-24-3p mmu-miR-452-3p mmu-miR-29b-3p mmu-miR-223-3p mmu-miR-669k-3p mmu-miR-599 mmu-miR-449a-5p mmu-miR-5125 mmu-miR-882 mmu-miR-466p-5p mmu-miR-669a-3-3p mmu-miR-3110-5p mmu-miR-1192 mmu-miR-466k mmu-miR-1894-5p mmu-miR-23a-3p mmu-miR-493-3p mmu-miR-181c-5p mmu-miR-466l-5p mmu-miR-425-5p mmu-miR-484 mmu-miR-126a-5p mmu-miR-34b-5p
mmu-miR-466a-5p mmu-miR-666-5p mmu-miR-511-3p mmu-miR-429-3p mmu-miR-301b-3p mmu-miR-3065-5p mmu-miR-1897-5p mmu-miR-3083-5p mmu-miR-344f-5p mmu-miR-501-5p mmu-miR-495-3p mmu-miR-192-5p mmu-miR-762 mmu-miR-129-5p mmu-miR-344e-3p mmu-miR-31-5p mmu-miR-20a-5p mmu-miR-17-5p mmu-miR-687 mmu-miR-466d-5p mmu-miR-344d-3p mmu-miR-362-3p mmu-miR-324-3p mmu-miR-374b-5p mmu-miR-329-3p
mmu-miR-669a-3p mmu-miR-338-5p mmu-miR-1187 mmu-miR-297b-5p mmu-miR-335-3p mmu-miR-290a-5p mmu-miR-200a-3p mmu-miR-669o-3p mmu-miR-19b-3p mmu-miR-377-3p mmu-miR-200c-3p mmu-miR-150-5p mmu-miR-141-3p mmu-miR-378b mmu-miR-15a-5p mmu-miR-410-3p
